# Adult Medulloblastoma

Organism: Homo sapiens
Source: Enrichr library DisGeNET
Set type: genes associated with a disease
Resource: https://www.disgenet.org

Genes (63):
APC, APEX1, ATOH1, BRCA2, BRD2, BRD3, BRD4, BRPF1, CCAT1, CCNE1, CDK6, CTNNB1, CXCR4, DNMT1, EHMT1, EIF4EBP1, ERBB2, ESR2, EZH2, FLI1, FOLR1, HIC1, INPP5E, IRS2, KAT6A,
KDM4B, KDM4C, KIF14, L3MBTL2, L3MBTL3, MDM2, MELK, MIR100HG, MIR378A, MPL, MYC, MYCL, MYCN, OTX2, PDGFRA, PIK3CG, PIN1, PRAME, PTCH1, PTCH2, PTTG1, RASSF1, S100A10, S100A4, S100A6,
SCG5, SCML2, SHH, SKP2, SMYD4, SNAP25, STAT3, STRADA, SUFU, TP53, UHRF1, USP7, VAV1
